GO term: mitochondrial ATP transmembrane transport
Species: Macaca mulatta
Database: Gene Ontology annotations
Description: The process in which ATP is transported across a mitochondrial membrane, into or out of the mitochondrion.
Identifier: GO:1990544
Parent terms: is a ATP transport; is a purine-containing compound transmembrane transport; is a nucleotide transmembrane transport
Aspect: biological process
Evidence codes: IBA biological aspect of ancestor; IEA electronic annotation

Genes annotated directly (4):
- SLC25A5 (solute carrier family 25 member 5): involved in, IEA
- SLC25A41 (solute carrier family 25 member 41): involved in, IBA; IEA
- SLC25A31 (solute carrier family 25 member 31): involved in, IBA; IEA
- SLC25A24 (solute carrier family 25 member 24): involved in, IBA; IEA

Genes annotated directly: involved in, IEA; IBA (4):
- LOC719811 (ADP/ATP translocase 3)
- SLC25A23 (solute carrier family 25 member 23)
- SLC25A4 (solute carrier family 25 member 4)
- SLC25A43 (solute carrier family 25 member 43)
